Organism: Mus musculus
Source: RegNetwork

Targets (466):
Phc1, Zmat3, Kif21b, Bap1, Ark2n, Asxl2, Kcnip1, Ar, Gm11437, Ptpn1, Fam234b, Slc1a1, Nacc2, Zc3hav1l, Cd7, Med22, Muc20, Nalf1, Ptpmt1, Epb41, Son, Cdk16, Dcaf5, Thop1, Mov10,
BC031353, Itpr1, D430041D05Rik, Tnc, Zfand6, Uqcr10, Hvcn1, Dcaf7, Pds5b, Tnpo2, Atxn7l3, Adam11, Kpna6, Ap3b1, Tsc1, Muc2, Fcho1, Ttll9, Mta3, B4galt3, Nek6, Ttc39c, Adgrl1, Rapgef2, Rnf150,
Oas1h, Ttc28, Nfix, Jmjd6, Med13l, Creb3, Dbndd1, Pde7b, Srpk1, Xylt2, Psmd11, Dcaf10, Lama1, Ctnnd1, Hipk1, Pafah1b2, Spata2l, Vxn, Rnf215, Nab2, Scrt1, Gsg1l, Papola, Gtpbp3, Rbmxl2,
Zfp821, Rhebl1, Tmem52b, Tcf23, Kcne4, Crip3, Alpk3, Chst11, Csnk2b, Rxrg, Tardbp, Tjp1, Pom121, Gm867, Snph, Ece2, Gfi1b, Septin11, Elmo2, Ccdc9, Tnrc6b, Nr6a1, Thsd4, Ggt1, Fam78b,
Krt4, Carmil3, Cnppd1, Atp1b3, Nmnat2, Fosl1, Fbxw8, Zfp326, Tnf, Ca7, Msl1, Syn2, Taf1c, Bbx, Polr3gl, Cdkn1a, Bbc3, Bace1, Kcmf1, Dpf1, Ube2b, Siah2, Lsm2, Kif3b, Fat2,
Ercc6, Plppr4, Srf, Prodh, Pi4k2a, Grb10, R3hdm1, Bcl11b, Tsc22d4, Prrg3, Nlrp9b, Mmp16, Nrxn2, Gm13547, Szrd1, Mien1, Rangrf, Slc35a2, Epha4, Plg, Zfp113, Cxcl12, B230219D22Rik, Nkiras1, Itgb4,
Ncoa2, Adamts17, Slc6a9, Rcan2, Cdk13, Inpp4b, Gga1, Tex46, Ahdc1, Clptm1, Tcf7l1, Lsm11, Zfp740, Upf2, Osbp, Nfib, Marchf10, Sdhd, Kcnj4, Apba1, Sap30l, Gnb2, Stag2, Usp37, Gab2,
Nckap5l, Igf1r, Nacc1, Nectin1, Fam53b, Psd4, Dcaf1, H13, Rnf24, Npr2, Grin1, Il1rn, Slc22a7, Ltn1, Arf5, Tspan13, Ttc14, Amer1, Wfikkn2, Gabra1, Braf, Dnmt3a, Map3k3, Tnfrsf18, Cnnm3,
Irf2bpl, Atxn7, Egln1, Traf3, Kmt5a, Stox2, Rabl3, Slc25a35, Peli3, Coro1c, Sptbn4, Cc2d1b, C1ql2, Rarg, Dennd2b, Ptpn11, Nrbp1, Mapkbp1, Rassf1, Atp2a2, Ctdsp2, Caskin1, Chtop, Tspan15, Nherf2,
Cbx5, Crtc1, Kcnc4, Dgka, Plxna2, Mtmr12, Aanat, Ca2, Sec31b, Gzmb, Dtx3, Il24, Pcdh11x, Cdk14, Sec24b, Srcap, Klra5, Kif18a, Ky, Osbpl7, Rpl41, Atp2b2, Apc2, Lgals1, Cad,
Kat6b, Prx, Smyd5, AI661453, Aif1l, Il6st, Pak4, Usp9x, Psrc1, Prok2, Tsc22d2, Rgs9bp, Elovl6, Utp25, Sall3, Adam15, Etv4, Tmem121b, Sstr1, Bace2, Foxp2, Sbno1, St7l, Aph1a, Nfat5,
Pnkd, Cenpb, Vdr, Zic3, Etv1, Ncs1, Idnk, Atp6v1e2, Usp24, Psg22, Washc5, AI593442, Hivep3, Cd177, Syt3, Plekhm3, Syngr1, Arpc4, Mid1, Ddx39b, Gbf1, Gsk3a, Gpatch8, Kdm2a, Thy1,
Ctdnep1, Bckdk, Adam22, Spock2, Lpp, Shank2, Kcnc1, Dmtn, Cd96, Mkrn1, Zdhhc5, Supt5, Dmbx1, Zzz3, Kdm5d, Kansl1, Slc39a9, Hoxa2, Plscr3, Gclm, Ankrd48, Arf3, Dpf2, Tmem127, Gstm5,
Pdap1, Hoxc6, Camta1, Cox6b1, Gas1, Ccne1, Ctsw, Pip4p1, Trim37, Copz1, Ddx11, Ttll4, Lhfpl4, Kdm5b, Palld, Cdip1, Pnma8a, Amz2, Dlgap1, Znrf1, Rbpj, Hif1an, Vpreb3, Trim63, Spata3,
Ppp1r14a, Rhoa, Nr1d1, Gprc5b, Ntpcr, Erc1, Tbl1xr1, Zbtb34, Fmr1, Lrrtm1, Kdm6a, Gpr137, Tmem192, Adamts10, Tceal9, Lpcat4, Rreb1, Arhgef9, Arsb, Hoxd3os1, Ppargc1b, Nfatc3, Mc4r, Fmod, Sort1,
Mapt, Spag9, Tor2a, Brpf1, Mrpl2, Prkcd, Zswim5, Stmn4, Nr1h2, Fbxo42, Tcp11, Mmp15, Dync1li1, Bcl3, Chd4, Rnase2a, Npas3, Zmym4, Bpnt1, Gtse1, Hmox2, Fosl2, Mecp2, Rnf220, Bpifa5,
Bcam, Etv3, Rufy3, Tmem150a, Abcg4, Ucp3, Bltp3a, Morf4l2, Tex2, Maco1, Ncbp1, Casc3, Ear6, Atosb, Kdm7a, Araf, Ngef, Srrm3, Fbxo41, Gns, Irf2bp1, Fgfr1, Prkab2, Rbfox2, Selenon,
Btnl1, Ttll3, Pcnx3, Fbxl20, Ing4, Zmym3, Ppp6r3, Ppp1r12c, Lelp1, Tmem167b, Shisa6, Troap, 1700102P08Rik, Phf1, Prrt4, Otud7b, Klhl18, Smpd3, Catsper4, Hebp1, Dusp13, Map1lc3a, Sh3glb2, Scn2b, Arhgef12,
Abraxas2, Arhgap32, Ttyh2, Trim46, Cic, Rbp1, Nhsl2, Dyrk1a, Tulp3, Ier5, Rgs10, Cntn4, Bbs1, Lmna, Trpc2, Gpd1

Regulator: mmu-miR-298-5p
